GO term: regulation of spontaneous synaptic transmission
Species: Mus musculus
Database: Gene Ontology annotations
Description: Any process that modulates the frequency, rate or extent of spontaneous synaptic transmission.
Identifier: GO:0150003
Parent terms: is a modulation of chemical synaptic transmission
Regulates: regulates spontaneous synaptic transmission
Child terms with annotated genes: regulation of spontaneous neurotransmitter secretion (3)
Aspect: biological process
Evidence codes: IEA electronic annotation; IGI genetic interaction; IMP mutant phenotype; ISO sequence orthology

Genes annotated directly (4):
- Slc12a2 (solute carrier family 12, member 2): acts upstream of or within, IMP (occurs in pyramidal layer of CA3; occurs in hippocampal pyramidal neuron; happens during neonate stage) PMID:16227993; IGI with Itgb1 PMID:25716834; ISO
- App (amyloid beta precursor protein): involved in, ISO
- Itgb1 (integrin beta 1 (fibronectin receptor beta)): acts upstream of or within negative effect, IMP (occurs in brain gray matter) PMID:25716834
- Ager (advanced glycosylation end product-specific receptor): involved in, IEA; ISO

Further genes annotated to more specific terms (3):
- Ppp1r9a (protein phosphatase 1, regulatory subunit 9A)
- Prkn (parkin RBR E3 ubiquitin protein ligase)
- Stx1b (syntaxin 1B)
